GO term: RNA fragment catabolic process
Species: Arabidopsis thaliana
Database: Gene Ontology annotations
Description: The chemical reactions and pathways resulting in the breakdown of a fragment of RNA, such as excised introns or sequences removed from ribosomal RNA during processing.
Identifier: GO:0000292
Synonyms: RNA fragment breakdown; RNA fragment catabolism; RNA fragment degradation
Parent terms: is a RNA catabolic process
Aspect: biological process
Evidence codes: IMP mutant phenotype

Genes annotated directly (1):
- AT3G46960 (RNA helicase, ATP-dependent, SK12/DOB1 protein): acts upstream of or within, IMP PMID:26464441
